GO term: regulation of G1/S transition of mitotic cell cycle
Species: Gallus gallus
Database: Gene Ontology annotations
Description: Any signaling pathway that modulates the activity of a cell cycle cyclin-dependent protein kinase to modulate the switch from G1 phase to S phase of the mitotic cell cycle.
Identifier: GO:2000045
Parent terms: is a regulation of mitotic cell cycle phase transition; is a regulation of cell cycle G1/S phase transition
Regulates: regulates G1/S transition of mitotic cell cycle
Child terms with annotated genes: positive regulation of G1/S transition of mitotic cell cycle (24); negative regulation of G1/S transition of mitotic cell cycle (31)
Aspect: biological process
Evidence codes: IBA biological aspect of ancestor; IEA electronic annotation

Genes annotated directly: involved in, IBA (4):
CDKN1A, PSME3, CDKN2B, PSME1

Genes annotated directly: involved in, IEA (10):
- AMBRA1 (autophagy and beclin 1 regulator 1)
- APPL2 (adaptor protein, phosphotyrosine interacting with PH domain and leucine zipper 2)
- CCNH (cyclin H)
- CDK7 (cyclin dependent kinase 7)
- CDKN1B (cyclin dependent kinase inhibitor 1B)
- INO80 (INO80 complex subunit)
- KIF14 (kinesin family member 14)
- MNAT1 (MNAT1, CDK activating kinase assembly factor)
- PPP2CA (protein phosphatase 2 catalytic subunit alpha)
- PTPN6 (protein tyrosine phosphatase non-receptor type 6)

Further genes annotated to more specific terms (53):
RPS27L, PRKDC, FGF10, MTBP, STIL, BRD7, LSM10, RB1, CRLF3, RPA2, FAM107A, APC, CCND1, E2F7, PLCB1, RRM1, RRM2, A0A8V0YHD2, CCND2, EIF4G1, FHL1, RBL2, RPTOR, CPSF3, ANKRD17,
CCNE1, PLK3, MYO16, RGCC, ADAM17, INHBA, DLG1, RFWD3, STOX1, ATVR1, PTEN, CDKN1C, CENPJ, CDC73, SDE2, FBXO31, GPNMB, ADAMTS1, SASS6, DCUN1D3, DACT1, RDX, RBL1, LSM11, CDK2AP2,
CCND3, KMT2E, WAC
